# lateral cell cortex

Organism: Candida dubliniensis CD36
Source: Gene Ontology annotations
Aspect: cellular component
Evidence codes: IEA electronic annotation

The region directly beneath the plasma membrane of the lateral portion of the cell.

Genes annotated directly (3):
- CDC42 (Rho family GTPase): located in, IEA
- SEC6 (SNARE-binding exocyst subunit): located in, IEA
- MYO2 (myosin 2): located in, IEA

Identifier: GO:0097575
Parent terms: is a cell cortex region; part of lateral part of cell
